histone H3K18cr reader activity
Sus scrofa, Gene Ontology annotations

A histone reader that recognizes a histone H3 crotonylated at lysine 18.

Identifier: GO:0140017
Parent terms: is a histone H3 reader activity
Aspect: molecular function
Evidence codes: IEA electronic annotation

Genes annotated directly (1):
- BRD3 (bromodomain containing 3): enables, IEA
